# GNF-PF-1947

Organism: Homo sapiens
Source: DGIdb

Targets (24):
- ALPG (alkaline phosphatase, germ cell): DTC
- ALPI (alkaline phosphatase, intestinal): DTC
- ALPL (alkaline phosphatase, biomineralization associated): DTC
- ATAD5 (ATPase family AAA domain containing 5): DTC
- ATXN2 (ataxin 2): DTC
- BAZ2B (bromodomain adjacent to zinc finger domain 2B): DTC
- BLM (BLM RecQ like helicase): DTC
- ERG (ETS transcription factor ERG): DTC
- FEN1 (flap structure-specific endonuclease 1): DTC
- HNF4A (hepatocyte nuclear factor 4 alpha): DTC
- HTT (huntingtin): DTC
- IDH1 (isocitrate dehydrogenase (NADP(+)) 1): DTC
- KDM4E (lysine demethylase 4E): DTC
- MAPT (microtubule associated protein tau): DTC
- NFE2L2 (NFE2 like bZIP transcription factor 2): DTC
- NLRP3 (NLR family pyrin domain containing 3): DTC
- PLIN1 (perilipin 1): DTC
- POLB (DNA polymerase beta): DTC
- POLH (DNA polymerase eta): DTC
- POLI (DNA polymerase iota): DTC
- POLK (DNA polymerase kappa): DTC
- RAPGEF3 (Rap guanine nucleotide exchange factor 3): DTC
- RAPGEF4 (Rap guanine nucleotide exchange factor 4): DTC
- WRN (WRN RecQ like helicase): DTC
